hsa-miR-3128
Homo sapiens, Harmonizome dataset TargetScan Predicted Nonconserved microRNA Targets

Link: http://www.targetscan.org/cgi-bin/targetscan/vert_70/targetscan.cgi?mirg=hsa-miR-3128
Set type: microRNA
Association: target gene-microRNA associations predicted using nonconserved miRNA seed sequences
Measurement: association by computational motif search

Genes (397):
TMEM86A, HNRNPH3, BRWD1, EFCAB14, FBXO33, PTPRC, GPR183, ARRDC3, ERP27, DDX5, ZC3H11D, TEX11, KRTAP4-11, SLC30A5, PTPN22, C1QTNF9, MIEF2, PTF1A, ZNF134, TLN2, RFX3, SRSF1, INTS7, NFE2L3, NYAP1,
SYCP1, ANTXR1, GASK1A, RRP15, ASF1A, MRPL35, TNKS, SPO11, KCNMA1, LINC01205, IL5, MAP3K7CL, GSKIP, KCNS2, TIGAR, DDX60, GIN1, ANKRD18A, RHOXF2, ZXDB, CRISP1, SCLY, NR2C1, TRAK1, C4orf36,
UQCRQ, RHOXF2B, LINC01588, HTR3D, CCDC89, KRTAP3-2, MYOG, LAT2, DZIP3, VPS13A, MROH1, ELAVL2, SMU1, ANAPC7, GPC5, ATP8B4, SLC2A5, PDLIM4, CARF, PARVA, ZNF302, SLCO3A1, ZNF445, DELEC1, YBEY,
TMED7-TICAM2, PTGFR, ZNF615, TICAM2, RRM2, SLC22A5, SIGLEC1, CXCL8, DSC2, BAGE, PDGFRL, VSIG4, MYO6, TMEM221, TLCD2, ARL10, TWIST2, SIGLEC5, CBL, LRRC58, KLHDC8B, PPP3R2, GPD1, RAB21, RASGEF1B,
KANK2, B4GALT7, RIMS1, SERINC3, FBXO48, MTM1, TTC13, ZG16, PEX5, P2RX1, CLRN1, NAXD, ERCC4, SYT4, PUDP, PTPRD, SLC1A1, RPF1, IL20RA, ANXA11, CARD8, PIRT, ING1, TP63, SYNPO2,
CDH23, ABCB9, ZYG11A, CUEDC1, PLEKHA1, CACNB4, KCTD3, BMS1, RCOR1, YOD1, KIR3DL2, ZNF91, ADAM18, ZNF366, TMEM39A, CLEC12A, LRRC27, DPYSL5, RASGRP3, HOOK1, SNX19, MICALL1, ZNF416, UBR1, NPC1,
GTPBP1, CD2AP, CTSG, TTLL3, TMEM87A, RPS6KA5, DPH3, DHFR, CSN1S1, NUDT15, DDHD2, SCN3A, CYB561A3, MCM6, ZNF506, ZDHHC22, DNMT3A, ATP8A1, PNMA5, CFAP107, TCERG1, HSD17B12, CIMAP2, LBR, RNF10,
ATAT1, EFHC1, CACNA2D3, HACD1, FKBP5, FLG2, USP6, ARK2N, SRSF8, GFPT1, SLC35A2, TTC7B, PCMTD2, WWTR1, DNALI1, SLC16A9, BBS9, GNAT1, UNG, NRXN1, CFAP65, KIF3A, WASHC4, ZNF365, PIN4,
ACTN2, PAFAH1B2, KRABD2, TRIM59, RADX, PAXIP1, CEP41, HS6ST3, SMIM5, ZNF451, MRPL17, CKAP2L, CXCL14, RIBC1, SUCLA2, CHID1, TTYH2, PPIL1, SEPTIN14, FBXO32, NMD3, CHMP2B, MATN1, PARP1, TIGD3,
NHEJ1, CMTR2, TSPAN13, FAM149B1, ALG2, ZNF529, GPD2, FAM133A, GORAB, SLC41A2, FLT1, RRM2B, MARK1, OXNAD1, CORIN, RASGRF1, ST13, MEX3B, ZNF264, TMF1, INKA2, DIRAS2, DDAH1, SF3B3, RHO,
SACK1F, DEFB127, DIS3, IL31RA, ENSA, UTP23, DHX40, PLCL2, CDS1, COL1A2, SRI, PITPNB, NEMP2, IDI1, ANKIB1, SUOX, CHRNA1, H2BW2, SERTAD4, LINC02902, SCN7A, FAM110C, NFX1, LRIG3, ETV1,
OCSTAMP, RYR2, WDR77, IGF2BP2, USP38, RFC3, SEC31A, FAM216B, PRLR, SPIN2A, DAPK2, MSL3, PTPRK, UBE2Q2, SPIN2B, OSTF1, NRG1, HNMT, DLC1, SIGLEC15, RUMY4, ZNF254, PCGF2, DTD1, INPP5A,
RAPH1, ADH7, MGAM, FREM1, RUMY1, FAM174B, NOXRED1, TENT5D, ARHGAP24, CCDC88A, MTDH, FCF1, RUMY2, PIGB, WDR37, ICE2, RASSF8, RGN, HOXC13, SHISA5, GPCPD1, CD46, BKGD, COX18, NCKAP5,
GAPT, CCDC126, KERA, GRAMD4, OXSR1, UBIAD1, RWDD3, MREG, TSN, DHFR2, ACOT13, RALGPS2, PDGFA, COMMD10, DUSP10, SEPTIN6, KCNA1, CRKL, PAM, RAD18, COL13A1, RAB27B, HECA, PLPPR1, ZNF789,
SLC6A15, ADD3, LARS2, RAC2, CA12, MTX3, SMARCA1, GREM1, TRAF6, TRIM2, OTUD4, COBLL1, KIAA0040, DDX21, OPRM1, TPCN2, PRXL2C, HSD17B11, HACD3, SCAF8, PRUNE1, SULF1, PPEF1, OSBPL9, COCH,
SERP1, PMP2, RAPGEF4, ABHD17C, CMTM8, FRMD7, OR4N4, SF3A3, SPRTN, CPSF2, TLR2, JMJD1C, DENND1B, MRPL41, KAT5, CENPBD1P, ALKBH3, WDR33, ABCD4, GNAI1, CHM, RNF168
